intraciliary anterograde transport
Homo sapiens, Harmonizome dataset GO Biological Process Annotations 2023

The directed movement of large protein complexes along microtubules from the cell body toward the tip of a cilium (also called flagellum), mediated by motor proteins. (Gene Ontology, GO_0035720)

Link: http://amigo.geneontology.org/amigo/term/GO_0035720
Set type: biological process
Association: gene-biological process associations from curated gene annotations
Measurement: association by literature curation

Genes (17):
IFT20, IFT81, CILK1, IFT70A, IFT22, IFT80, IFT38, IFT54, IFT27, IFT74, IFT46, IFT25, IFT172, IFT52, IFT56, IFT88, IFT57
